# regulation of feeding behavior

Organism: Drosophila melanogaster
Source: Gene Ontology annotations
Aspect: biological process
Evidence codes: IEA electronic annotation; IGI genetic interaction; IMP mutant phenotype

Any process that modulates the rate, frequency or extent of the behavior associated with the intake of food.

Genes annotated directly (8):
- Gr43a (Gustatory receptor 43a): involved in, IMP PMID:23178127
- Itpr (Inositol 1,4,5,-trisphosphate receptor): involved in, IMP PMID:23471909
- mir-959 (mir-959 stem loop): involved in, IGI with mir-962, mir-961, mir-960 PMID:23122660
- mir-960 (mir-960 stem loop): involved in, IGI with mir-962, mir-961, mir-959 PMID:23122660; IEA
- mir-961 (mir-961 stem loop): involved in, IGI with mir-962, mir-959, mir-960 PMID:23122660; IEA
- mir-962 (mir-962 stem loop): involved in, IGI with mir-961, mir-959, mir-960 PMID:23122660
- mir-963 (mir-963 stem loop): involved in, IGI with mir-962, mir-961, mir-964, mir-959 PMID:23122660; IEA
- mir-964 (mir-964 stem loop): involved in, IGI with mir-962, mir-961, mir-959, mir-960 PMID:23122660; IEA

Further genes annotated to more specific terms (20):
5-HT2A AstC CrebB Dh31 foxo Galphas Ilp2 InR ITP Lk Lkr Mip mnb Pi3K21B Pi3K92E Pka-R1 ppk RYa Sirt1 sNPF-R

Identifier: GO:0060259
Synonyms: regulation of feeding behaviour
Parent terms: is a regulation of behavior
Regulates: regulates feeding behavior
Child terms with annotated genes: regulation of eating behavior (2); negative regulation of feeding behavior (11); positive regulation of feeding behavior (8)
